Organism: Homo sapiens
Source: miEAA, miRWalk GO mature

microRNAs (14):
- hsa-miR-26b-5p
- hsa-miR-31-3p
- hsa-let-7a-5p
- hsa-miR-1260b
- hsa-miR-335-5p
- hsa-miR-1301-3p
- hsa-miR-421
- hsa-mir-31
- hsa-miR-10b-5p
- hsa-miR-148b-3p
- hsa-miR-29a-3p
- hsa-miR-31-5p
- hsa-miR-92a-3p
- hsa-miR-28-5p

microRNA set: GO0045077 negative regulation of interferon gamma biosynthetic process
